Decreased Spleen Red Pulp Amount MP:0008477
Mus musculus, Enrichr library MGI Mammalian Phenotype Level 4 2024

Set type: genes associated with a phenotype
Resource: http://www.informatics.jax.org/

Genes (12):
Gstk1, Dkc1, Spi1, Asxl1, Col10a1, Psmb10, Gata1, Ikzf1, Trp53, Lyn, Il10, Ggt1
